# ABEMACICLIB

Organism: Homo sapiens
Source: DGIdb

Targets (18):
- ABCB1 (ATP binding cassette subfamily B member 1): PharmGKB
- BRAF (B-Raf proto-oncogene, serine/threonine kinase): JAX-CKB
- CCND1 (cyclin D1): ClearityFoundationBiomarkers
- CCND2 (cyclin D2): ClearityFoundationBiomarkers
- CCND3 (cyclin D3): ClearityFoundationBiomarkers
- CDK4 (cyclin dependent kinase 4): inhibitor; CancerCommons, ChEMBL, ClearityFoundationBiomarkers, ClearityFoundationClinicalTrial, GuideToPharmacology, OncoKB, TTD
- CDK6 (cyclin dependent kinase 6): inhibitor; CancerCommons, ChEMBL, ClearityFoundationClinicalTrial, GuideToPharmacology, TTD
- CDKN2A (cyclin dependent kinase inhibitor 2A): ClearityFoundationBiomarkers, JAX-CKB, OncoKB
- ERBB2 (erb-b2 receptor tyrosine kinase 2): CGI, FDA, PharmGKB
- ESR1 (estrogen receptor 1): CGI, FDA, PharmGKB
- ESR2 (estrogen receptor 2): PharmGKB
- KRAS (KRas proto-oncogene, GTPase): CGI, CIViC
- MKI67 (marker of proliferation Ki-67): PharmGKB
- NRAS (NRAS proto-oncogene, GTPase): JAX-CKB
- PGR (progesterone receptor): PharmGKB
- PIK3CA (phosphatidylinositol-4,5-bisphosphate 3-kinase catalytic subunit alpha): JAX-CKB
- SMARCA4 (SWI/SNF related BAF chromatin remodeling complex subunit ATPase 4): CIViC
- TP53 (tumor protein p53): CGI
